Organism: Mus musculus
Source: miEAA, miRBase Seed family mature

microRNAs (1):
mmu-miR-5100

microRNA set: CGAAUCC
